# 6-pyruvoyltetrahydropterin synthase activity

Organism: Rattus norvegicus
Source: Gene Ontology annotations
Aspect: molecular function
Evidence codes: IBA biological aspect of ancestor; IDA direct assay; IEA electronic annotation; ISO sequence orthology

Catalysis of the reaction: 7,8-dihydroneopterin 3'-triphosphate = 6-pyruvoyl-5,6,7,8-tetrahydropterin + H+ + triphosphate.

Genes annotated directly (1):
- Pts (6-pyruvoyl-tetrahydropterin synthase): enables, IDA PMID:1939130; IEA; IBA; ISO

Identifier: GO:0003874
Parent terms: is a carbon-oxygen lyase activity, acting on phosphates
